GO term: ascospore-type prospore-specific spindle pole body remodeling
Species: Candida albicans SC5314
Database: Gene Ontology annotations
Description: A spindle pole body (SPB) organization process that takes place during the second meiotic division during ascospore formation and results in the structural reorganization of the SPB; includes the recruitment of sporulation-specific proteins to the outer plaque to form the meiotic outer plaque (MOP).
Identifier: GO:0031322
Synonyms: ascospore-type prospore-specific spindle pole body remodelling; forespore specific spindle pole body remodeling; forespore-specific spindle pole body remodeling; prospore-specific spindle pole body remodeling; sporulation-specific spindle pole body remodeling
Parent terms: is a meiotic cell cycle process; part of microtubule cytoskeleton organization; part of ascospore-type prospore assembly
Aspect: biological process
Evidence codes: IEA electronic annotation

Genes annotated directly (2):
- CMD1 (calmodulin): acts upstream of or within, IEA
- SEC14 (phosphatidylinositol/phosphatidylcholine transfer protein): acts upstream of or within, IEA
